Set: GTEx BloodVessel 20-29 vs 70-79
Species: Homo sapiens
Database: Enrichr library GTEx Aging Signatures 2021
Set type: genes differentially expressed between older and younger samples
Resource: https://gtexportal.org/

Up-regulated or higher (250):
ABCB5, ADAMTS18, ADCYAP1, ADSS1, ALAS2, ALB, ANKRD20A1, ANKRD36BP2, APLN, APOA1-AS, APOC3, ASAP1-IT2, ATCAY, ATP6V0CP4, BIRC6-AS2, BNIP3P28, BPIFB4, CA1, CABCOCO1, CACNA2D1-AS1, CADPS, CAMK2A, CAMKV, CBLN1, CCNYL2,
CCR4, CDKN2A, CEACAM8, CEMIP, CHI3L1, CHMP1B2P, CIBAR2, CLEC17A, CLEC3A, CLVS2, CNTNAP2, COL10A1, COL11A1, COL20A1, COXFA4L2, CPLX2, CSPG4P13, CXCL3, CYP26A1, CYP4F35P, DACH2, DAPK2, DEFA3, DLX2, DLX3,
DLX4, DMP1, DOCK4-AS1, DPYS, EDN2, EGLN3, EQTN, ERICH3, ESM1, EYA4, F2RL3, FAM133A, FAM153A, FAM95B1, FCF1P5, FCRL3, FCRL5, FGF5, FOXO6-AS1, GABRA4, GABRB1, GABRD, GALNT3, GALNT5, GDF15,
GIPR, GJA3, GPR88, GREM1, GRIA2, GRID2, GRIN1, GYG2P1, H1-3, HBA1, HBA2, HBB, HBD, HBG2, HBQ1, HEPHL1, HHIPL2, HIF1A-AS3, HILPDA, HLA-DQB1-AS1, HMGB3P14, IBSP, IFNG, IFNG-AS1, IL21R,
INSYN2B, IRX6, JCHAIN, KC6, KCNJ15, KCNK2, KCNMB2, KRT16, KRT18, KRT18P31, KRT7, KRT72, LIMS1-AS1, LINC00102, LINC00870, LINC00922, LINC00989, LINC01450, LINC01933, LINC02544, LINC02593, LOC100128317, LOC100419679, LOC100420864, LOC100421122,
LOC100506474, LOC101928834, LOC101929532, LOC102724849, LOC105375166, LOC107986898, LOXHD1, LRRC15, LRRC55, LUZP2, LY6H, MARCHF4, MCF2, MDS2, MEGF10, MGAT4C, MIR210HG, MOBP, MROCKI, MROH5, MS4A1, MTHFD2P1, MUC19, MUC4, MUC7,
MXRA5, MYH15, MZB1, NBPF4, NEFL, NEFM, NELL1, NRGN, NRSN1, NSG2, NXPH4, ODAD2, OLIG1, OLIG2, OLR1, OPN4, OR13J1, PCDH10, PCDH10-DT, PCDHA5, PCDHA6, PCLO, PENK, PF4, PGF,
PLCE1-AS1, POU3F4, POU6F2, PPP1R42, PRKG2, PRKY, PTCHD4, PURPL, PYHIN1, RAB6C-AS1, RBMXL3, RERGL, RN7SL239P, RN7SL269P, RNF148, ROBO2, ROR1-AS1, RPL11P3, RPL13AP11, RPL13AP12, RPL7AP22, RPS15AP30, RPS2P47, RPS5P2, RPSAP36,
RSPO4, RUNX2, RXFP1, SAMD11, SCG2, SCGB3A2, SCN1A, SCN2A, SCN3A, SCUBE1, SEMA3E, SH2D1A, SLC14A1, SLC24A2, SLC25A2, SLC4A1, SLC6A15, SNCB, SNORA70F, SNORD14E, SOST, SPHKAP, SPIB, SPINK13, SPOCK3,
STMN2, STRC, STRCP1, SUMO4, SUPT20HL1, SYT12, SYT13, SYT4, SYT5, TAT, TBX5, TEX41, TMEM196, TMEM200C, TNR, TRAT1, TRPC5OS, TTC3-AS1, TUBAP12, UNC13A, UNC5B-AS1, VCAM1, WIF1, WSCD2, ZBTB20-AS1

Down-regulated or lower (250):
LRRN1, SLFN13, ADRA1D, NANOS1, FOXL2, CRB3, APOBEC3B, GREM2, CDCA2, CNR1, LDLRAD4-AS1, MKI67, MEI4, MYORG, RASD2, CYP4B1, RTL1, KCNK17, DCDC2C, REG3A, LRRC3, NTN1, PRIMA1, MARCO, SORBS1,
ADIPOQ, ACP3, VIT, TLE1-DT, RNU1-36P, KIF18B, CDH8, SIGLEC10, PIMREG, ZNF536, CATSPERB, CD163, NEXN, HMMR, TAFA5, PRSS2, TC2N, ENPP6, UPK3A, MDGA2, MYO18B, SLC38A3, LINC01028, WNT9B, C3orf70,
PLIN4, ADAMTSL5, IRX1, BIRC5, MTND5P1, CNN1, NPY2R-AS1, SMG8, CNTN4, PLAAT1, ACTRT3, TOP2A, USH1C, ZNF280B, STYXL2, CENPBD1P, BCYRN1, UBE2C, LGI3, MTUS2, CKAP2L, HTRA3, MAP1LC3C, SMPX, SIGLEC14,
RXFP2, HCAR1, MRC1, RGS9BP, LINC01697, CEP55, PDZD2, JPH1, RPSAP7, CIDEC, OLFM2, TMEM61, VSIG4, HPR, RAB23, APOL4, CBS, VANGL2, TMEM132B, AXIN2, TMPRSS2, ELMOD1, GPRIN2, RNF17, CTSV,
ENOX1, TFF1, MYOZ2, GPM6B, DBNDD1, KRT34, MELK, CHAC1, SLC8A2, HNF1B, MS4A6E, SLC9A2, ADGRG2, SH3GL3, CCR1, ANGPTL1, ALDH1L1-AS2, TMEM52, RASSF3, TGM7, HR, LYVE1, ZBTB39, SAMMSON, MYH14,
REG1B, SOHLH2, ASTN1, GFRA1, KIF20A, GLT1D1, TDRD9, LOC101928858, ZNF518B, SERTM1, TES, PIANP, LAMC3, OSR1, GLDC, ZFP57, PRRT4, ALKAL2, RPSAP20, LMTK3, DIAPH3, SERPINA5, RNASE2, TDRD5, CDC25C,
RHPN2, ADAMTS19, FOSB, CCNE1, NRTN, CLP1, TMEM252, NPY2R, NT5C1A, P2RY13, C10orf71, MTCYBP21, ZNF516-AS1, FAM131B, SP5, AMPH, P2RY12, KRT8P14, KCNB2, EIF3KP1, SGCG, RNF126P1, GATA5, UBE2QL1, PLD5,
TP53TG3D, ADGRD1, KRT9, LINC01291, TIMP4, SKA3, C4orf54, RYR3-DT, APCDD1, CCL22, SHROOM3, ALDH1B1, PAK5, BOK, LILRA2, HS3ST2, SYT3, ALOX15B, PIGR, HPS6, CCDC169, DLGAP5, RHCG, GHET1, PNLIPRP3,
ZPLD2P, DCXR-DT, RTN2, TTK, SIX2, TXNDC2, LSAMP, MYOT, CCR2, IGSF10, CAMK2N1, UTS2R, SLC6A4, TOX2, EPPK1, LINC01124, RTL9, CDC25A, GLYATL2, H3C6, GAS1, BAMBI, DGAT2, MOV10L1, ADCYAP1R1,
INSYN1, KCNJ11, ITM2C, PRKCB, ACTG2, OLFM4, DACT2, IL13RA2, MPEG1, MAPK10-AS1, LINC01736, FILIP1L, LINC02899, XIST, CLCA1, NT5C3AP1, PI15, CASQ1, ALLC, TUBAL3, LOC100507334, ZSWIM3, SLC16A12, SYNC, IL31RA
